Organism: Homo sapiens
Source: ChEA3 tissue library, adipose
Content: genes co-expressed with the factor in samples of this tissue

Co-expressed genes (300):
SCRT2, CHRNA4, GOLGA6L2, GNG13, KNCN, ZAN, EPHA8, SPATA31A1, LLNLR-304A6.2, KLK15, PNMA5, OPN1MW, GPR179, RP3-407E4.3, AC079355.1, MUC2, PRR36, KCNH4, FOXN1, RP11-98J23.1, APOC2, FOXP3, DDX11L16, REXO1L6P, RP11-794P6.2,
CPNE6, SLC22A8, POM121L6P, CGB7, MUC6, KLK4, GOLGA8G, GRM4, SLC34A1, KCNC1, CT476828.21, CT476828.5, RP11-989E6.11, KRTAP10-10, SCRT1, FOXI2, ACTL9, EPS8L3, GFY, SOHLH1, PLA2G2F, RTP5, DNM1P31, U82671.8, HTR3C,
JPH4, SPATA31B1P, SPMAP2, CAPN13, MUC4, MFRP, AC069513.1, IGFN1, ACTL6B, RP11-823P9.3, KCNT1, KCNJ9, OTX1, OTOG, RP11-1023L17.2, SLC23A1, TMEM179, AC114783.1, GSX1, DNM1P34, COL2A1, RP11-24M17.5, HOXB1, FAM90A27P, HTR6,
GGT3P, U82695.5, TULP1, SLC47A2, LHFPL4, PGLYRP2, PLK5, RP11-104H15.12, ZDHHC22, PSMB11, GOLGA6D, LL0XNC01-16G2.1, USP17L11, ODF4, MUC12, EMX1, SPATA31E3P, CARMIL3, RSPO4, FOXB1, USP17L24, USP17L25, USP17L26, PALM3, INHBC,
MUC5B, TMEM235, KRTAP10-11, CREB3L3, CARMIL2, PAX4, RP11-404K5.2, ACTL11P, SLC6A3, FGD5P1, ALG3P1, HCN4, SYT3, POM121L3P, SLC6A11, GRID2IP, CACNA1B, CYP2F1, SPATA31A5, DNAJB8, NPBWR2, SLC6A7, ABC13-47488600E17.1, ONECUT1, CFAP99,
NXF5, ATP6V0CP1, GRM2, MUC3A, CACNA1F, C10orf71, AC026369.1, MTND5P31, PNCK, FAM131C, FKBP4P7, NCAN, RP11-342M3.2, KIR2DL5A, C3P1, ODAD1, CYP2A7P1, CYP2A13, ASCL1, ST8SIA2, PROKR2, C19orf84, TMPRSS6, ASIC4, TP53TG3E,
CCDC33, PRSS27, IL13, TEX13B, ODAD3, AC009299.4, KRTAP10-8, AC105339.1, RP11-483E23.2, RP1L1, FBN3, TMEM91, FEV, HTR1A, DAO, KLK2, KEL, VRTN, OR5BD1P, GOLGA6L17P, GPR148, MUC17, SLC12A3, CBX1P5, CACNG8,
SSX2, SIAH3, USP17L14P, RP11-797H7.1, OR10P1, TBX6, CTC-281F24.5, RP11-216N14.5, CYP11B1, DISP3, FAM27D1, SULT2B1, MAGEA4, CELF3, SACK1C, AQP6, AC008132.13, MAPK4, PRSS45P, C16orf96, RASGEF1A, GARIN5B, USP17L23, B3GNT6, COX6B2,
IGDCC3, KRT16P1, RP11-395L14.13, KRT42P, FAM169BP, PRR30, HRH3, SLC29A4P2, MPIG6B, FGF22, SLC22A7, TBC1D27P, IGLON5, GPR55, KLK3, ZIC3, TTLL8, TUBB4A, KLK14, PRRT1, DKKL1, KRT3, SLC28A1, GOLGA6L1, CATSPERG,
SCGB2B2, NAT16, REXO1L1P, CROCC2, MAGEC3, OR10H5, ACTL7B, NXF2B, SDK2, B3GALT5, KLHL35, MUC5AC, GOLGA6L6, TNFRSF13B, KRTAP10-3, KIR2DP1, MSLNL, RP11-692E14.1, PRR21, SDR42E2, ONECUT3, PRSS33, CALB1, RP11-75A9.1, SLC6A10P,
BSND, CIMIP5, HAP1, AVPR1B, SPACA6, GJB4, WDR38, CTC-459F4.7, CCDC27, LRTM2, RTBDN, KRT127P, B4GALNT3, TTC9B, PROM2, BEGAIN, WFIKKN1, NUTM2HP, DPYSL5, NR5A1, FAM221B, GRIK4, RP11-432M8.5, SAXO5, RP11-632K20.6,
RP11-382D8.5, RP11-702C7.2, MAGIX, RP11-848G14.5, ERVW-2, LMX1B, RP11-21G15.1, ZFHX2, GOLGA6L3P, RP11-147B8.4, GNAT1, DUOXA1, GAB4, IFNL3, DBF4B, CICP11, STYXL2, GABRP, KCND1, RP11-798K23.3, SRRM1P3, RBBP8NL, PSORS1C1, PPP2R2C, RP11-240B13.2

Transcription factor: PAX2 (paired box 2)
